Relations of Homo sapiens NTN1 in MSigDB transcription factor motif sets, through Pathway Commons

NTN1 has its expression controlled by CUX1; E2F1; EGR4; FOXA1; FOXC1; FOXD3; FOXF2; FOXJ1; FOXJ2; FOXO1; FOXO3; FOXO4; FOXQ1; LEF1; PAX4; RELA; SP1; ZBTB14; ZBTB18; ZIC1; ZIC3.